Organism: Homo sapiens
Source: KEA3, The Kinase Library library
Content: substrates predicted from peptide-array kinase motifs

Predicted substrates (870):
PAK6, MIGA2, SLC18B1, CDR2L, CD7, VEPH1, MARCKS, RFTN2, ZFP62, FRMD4B, BLVRA, USP9X, CASP3, FOXK2, FGG, PTPN22, MAP3K7, TBC1D2, TSN, TRAF3, BASP1, DOCK10, KIF14, LATS2, LRCH2,
DDX39B, EPS8L1, ARMC1, SGO1, STX6, EIF5B, RIGI, SETD1A, TRIP11, DEF6, RASGRP1, TCF20, VAMP7, MAP1LC3B, CTNND1, SLC25A24, UBE4B, FAM50A, EGFR, PALS1, CEACAM1, ATP9A, STX4, EVA1B, GSR,
FNIP1, CNOT12, DSP, KLF10, AFDN, IGF2BP2, CLTC, SPTAN1, ATRX, PLK1, PLEK2, TUBA1B, AKAP11, MIDEAS, SLTM, VTN, STAG2, RTTN, PIGR, NAB2, SEPTIN2, CABIN1, PNP, KCNMB4, KHDRBS1,
DDIAS, ERBB2, GNA15, ANLN, CLK3, APOBEC1, HNRNPK, WDR37, TRIP10, NR4A2, SRSF7, ATG4B, LMNB2, AHCTF1, ATF7, SH2D4B, ALX1, PRRC2B, BAIAP2L1, ZAP70, CDC7, HNRNPA1, MOB1A, PHIP, RASA1,
CDC42EP1, MYO1B, EDNRA, FBXW5, NR4A3, NUDC, CDCA2, KNG1, ADCY9, CNR1, E2F6, ARAF, NCOA1, SHOC2, DYNC1H1, IRS2, DDX39A, MYCT1, PLEKHG1, GTF2I, EIF4G1, JUP, ATOX1, MARK2, TAOK2,
GIT2, NHSL1, ARHGEF18, ACTN1, CUL4B, DCX, RAPGEF2, IBTK, CENPF, RPL18A, PPP2R5D, R3HDM2, PEAR1, CACYBP, LUC7L2, MAP2, PARVA, RIC1, RND3, FXR2, TRMT11, CDK5RAP2, GIPC3, ATP1A1, HERC1,
BLM, SETD2, ADRA1A, RAB3B, PPP2R5C, NUP93, AGO2, ZNF326, PRKCQ, MDC1, PRKCA, PARD3B, TASOR2, ADRA1D, TJP1, ZBTB2, TP53BP1, LMBRD2, GFI1, RUFY1, HSPA9, BARD1, DAPK3, EEF2K, ARHGAP21,
KIF4A, ATAD2, VANGL1, JUNB, CBFA2T2, IGFBP3, KCNJ12, PGAM1, RRP1B, MAPK1, MACO1, AP1M1, TIPRL, CDC27, PPP1R3E, RANBP2, ZNF668, ZNF561, RGPD4, REEP3, PHF3, HSPB7, ARHGAP9, WAC, P2RY2,
KCNH2, PRICKLE1, PRKRA, BYSL, MAP4K1, CASKIN2, MAP3K5, FOXK1, GLUL, SNX17, SPNS1, USP47, REEP2, HASPIN, EZR, HNRNPUL1, PTGER4, RELT, PGAM2, TBC1D4, ARHGAP45, ERCC3, STON2, SPATS2, RELCH,
OPRM1, RAB3D, MTBP, ZKSCAN1, MYBPC3, GEMIN8, RPS15, RGPD5, DLG5, SLC6A15, RASAL3, STARD13, CETN2, JDP2, PBX2, LSG1, PACC1, PARN, DRD1, SERF2, PABPC3, EPB41L4B, S1PR4, PTPRA, PLEKHA5,
GPBP1, BRAF, TDRP, PFKFB2, HSPA8, PLEK, TPX2, ADAR, CDK11B, PXDN, AHNAK, PLCG2, NADK, PDXDC1, CCNH, ABLIM1, RPL15, ANXA6, RPS27, PLD1, SAMSN1, MYBPC1, STON1-GTF2A1L, IGF2BP3, GANAB,
TBC1D1, CRIM1, SV2B, ATP2A1, SRC, BMPER, CDC42BPA, IL2RA, DAPK1, USP43, TERF2IP, TBC1D5, POLR2E, CDCA8, ADGRB1, NUMB, PIMREG, TTBK1, SUGT1, MYH1, XRCC1, EPHA2, OSBPL9, KPNA3, CXCR4,
YTHDC1, MFF, PKP3, PRDM16, RDX, AKT1, DYNC1LI1, ADRA1B, SENP3, PLCL2, MAP2K7, SLC12A8, NCF1, ENAH, BIRC5, PRKD3, FGF2, F2R, TACSTD2, HSP90AA1, NHS, CCDC88A, STON1, HDGFL2, BCLAF1,
ESYT1, MAP3K8, KCNQ2, DAGLB, WEE1, PAK5, KIZ, SHROOM2, TNS1, XPR1, PTPN13, MYH3, DNTTIP2, TAF1D, ATF2, RPS21, STK11, PCDH1, GRAMD2B, TTN, MCF2L, VPS13D, ARFIP1, GTF2E2, KIR2DL4,
CD6, LIMA1, SMN1, REV1, LSM14B, ATF7-NPFF, MAPK3, AFAP1L2, UBE2O, GNMT, PSMA2, SERPINB9, TTC7B, PIK3AP1, GPATCH2L, CCNY, KANK2, SLC45A4, NUCLEOLIN, SLC12A2, CDKN2A, VPS72, LSR, ANKRD50, UNC119B,
NEURL4, PIKFYVE, PKN2, NET1, NES, MXRA7, CKM, DLGAP1, DUOX1, LRCH1, PRM2, FTSJ3, KIT, NR1I2, TMEM201, TLR5, RET, RAB3C, DEPDC1B, SFPQ, DKC1, CENPC, GNAQ, AXIN2, PLEKHG3,
ZFP36L1, SACK1H, DDX3Y, MYO18A, SRSF2, APOBEC3G, KCNQ1, ATP7A, RIN2, TUBA3D, KIF20A, PLG, TMA16, TGM2, ANXA2, AKT2, BTBD7, SCN5A, PPP1R12A, NUMBL, PALD1, NSD2, XRCC5, ADCY2, PPP3R1,
NHSL2, LPAR1, RUNX2, DLG1, UBXN1, RPS27L, NCAPH2, STAB2, CTNNA1, BORA, ATP8B1, FXYD1, CCDC124, PPM1L, PKP4, UTP15, CDK11A, ARHGEF11, ARHGEF5, ACSL3, EIF4H, NEO1, CXXC5, FRYL, CDKN1A,
BDP1, TUBA4A, RASGRP3, ANK3, CTPS2, GSDMD, ZNF655, LDB1, DIAPH3, WAPL, CLINT1, ARHGEF2, CASP8AP2, SYTL4, P2RX3, PTPN11, PRKD1, AQP9, TANC1, DPYSL2, JPT1, NR4A1, SART1, SNX9, LCK,
ARRB1, CARD9, HDAC4, PWP2, FARP2, RNF123, SCAF1, LIMD2, CREB1, SLC26A4, PPP1R3G, BAG2, RAB11FIP1, JAK1, PDLIM5, SLC4A1AP, PIGX, VCL, NEDD1, ILF3, SLX4, RELA, CRACDL, HNRNPA3, ARAP3,
FLNA, MOB1B, MOB3A, TNNI3, TPRN, HOOK1, RAF1, SKAP2, GOLGA3, DVL3, LATS1, PTPRU, LMNA, SMAD6, TCP11L1, EIF3CL, TUBA3E, TRIP12, SUDS3, AP3S1, FKBP15, MAD1L1, REV3L, TRAT1, OXSR1,
MYH8, ZMYM3, DIAPH1, PABPC1L2B, GABBR1, RACK1, SASH3, MECP2, KIF2C, TRRAP, ENO1, LLGL1, NME1, TPI1, EMD, DENND1B, DCBLD2, ARHGAP39, DBF4, SSH2, PTGDR2, PRKCD, LRRFIP2, NUP98, MCM3AP,
ROCK2, HS1BP3, GCLM, WDHD1, HRH1, PURA, NARS1, IGF1R, TUBA1C, PRXL2B, FAM169A, RPL28, NCAPD3, SYNM, PLIN1, GP1BA, PDHA1, SRP72, CEP97, PRPF38B, PPP2R1A, SP100, NUP43, PARD6G, BIVM-ERCC5,
EEPD1, MRE11, ZBTB21, SNW1, RHBDD1, VPS13B, AMFR, RCN2, OSBPL6, ZWINT, CARD14, PFN1, TAF2, NF1, CLIC1, SPEN, ZNF407, MAST2, ZNF622, OCLN, WIPF2, FASN, LMO7, ERCC5, NPLOC4,
ANKRD11, CHGB, RGPD3, SAP18, TNS3, RASAL2, HNRNPA2B1, PIM1, LZTS2, RASEF, ADCY5, CWF19L2, PACS1, LRP2, TSC2, CTNNB1, ADGRG1, TP53, TUBA1A, GIT1, TJP2, MYO5B, CD226, DTNA, DOCK7,
HSP90AB1, SEMA4D, RSF1, KIFAP3, NFKBIA, HIRIP3, GAS7, RSRC1, TUBA3C, PA2G4, TBC1D10C, SMN2, VASP, LOC102724159, RAPH1, SPIN1, PRKD2, AFTPH, RPL5, RGPD6, PINK1, SAMD14, RASSF1, ZDHHC5, HUWE1,
NDFIP2, PBRM1, DENND3, EFCAB14, THSD1, ASIC1, RAD54B, ARHGAP15, MTCL2, CENPK, TRAF2, NPR3, FANCB, HNRNPA1L2, RAB3A, MATR3, NFKB2, SLC35A5, TMIGD2, TRPM7, FMNL2, SHANK3, TRPC1, PPIL4, MDM2,
KLF12, ZC3HAV1, RMDN3, SLC2A13, NUMA1, MDM4, NEBL, PDHA2, LIMCH1, LCMT1, FBXO5, RGPD8, SEC16A, ZNF638, AURKB, NECTIN4, NAA30, RUNDC3A, ATP5F1B, PAPOLA, MYH2, AMOTL2, NEMF, HCN1, LYST,
ARMCX3, PDCD6, BECN1, HSPA4, KLF5, MBNL2, PANK4, SETMAR, ESF1, SRPRB, UBR5, EPRS1, MYO9B, GSDMC, EIF4B, MISP3, NOX5, KMT2A, MIA2, RAI14, RCOR1, RBM15B, LAD1, KCNQ3, ZC3H11A,
FHOD1, TPPP, ZNF24, EIF3C, RUNX3, FCHO2, EIF3D, PIK3R6, MTSS1, PRLR, PDLIM2, PTPRM, ADORA2A, RPRD2, HEPH, CFTR, MYH6, SF3B1, ABLIM2, MTDH, SYTL2, CLMN, COPA, CHCHD3, MSN,
SUN1, COBLL1, FYB1, SAFB2, DAPP1, CCM2L, PIK3CG, RPS11, F5, IRF5, GJA1, TOR4A, DENND4B, ZNF79, PRICKLE3, SASH1, DDX3X, NKTR, TICRR, SRRM2, SON, KDM4C, PTPN12, PRDX6, CIAPIN1,
PABPC1L2A, CRYAB, CNTROB, DDX20, CD5, NHSL3, CEP350, TYRO3, NR3C1, CSNK2B, RPS28, SLC5A3, HYCC2, MAP4K2, PTK2, PPHLN1, HECTD1, KIF2A, PDE3A, PEBP1, RIF1, TARDBP, AKAP8, STX7, GRB2,
STK39, LARP4B, CYP3A4, MBNL1, LARP1, NLGN4X, BPTF, SLC20A1, ASPSCR1, KCNJ8, PKP2, CASS4, SNAP23, RFX7, LIMK2, EIF4G3, RASGRP2, PCM1, ARHGDIA, TRIOBP, CLK2, SLC12A5, SSH1, PLEKHH1, CCT3,
KRT6A, SEPHS1, CASKIN1, SPTB, ANKS1A, RNF34, RAB25, ANK2, ACAP2, GNAZ, PACSIN2, ERCC6L, COL17A1, CHD1, MYH7, NOP2, TRIP6, ALPL, EP400, PAK2, XPO1, EPB41L4A, PDGFRB, ZFP91, SIPA1L1,
PPP1R18, PALM2AKAP2, KCNJ1, RAI1, GPATCH2, ELP5, PSEN1, AKAP13, PIBF1, TCEA1, MMGT1, INF2, TNNI1, MKNK2, CLSPN, MYH4, NEK3, FOXO3, ODF2, SRSF11

Kinase: ANKRD3 (receptor interacting serine/threonine kinase 4)
